# Autosomal Dominant Hypophosphatemic Rickets

Organism: Homo sapiens
Source: Harmonizome dataset DisGeNET Gene-Disease Associations
Set type: disease
Association: gene-disease associations curated from genetic association studies
Measurement: genetic association by data aggregation from genome-wide association and other genetic association studies

Autosomal dominant hypophosphatemic rickets (ADHR) is a hereditary renal phosphate-wasting disorder characterized by hypophosphatemia, rickets and/or osteomalacia. (Orphanet Rare Disease Ontology, Orphanet_89937)

Genes (11):
CTNNB1, DKK1, ENPP1, FGF23, GALNT8, KLB, MEPE, PHEX, PTH, SGK3, SLC34A1

Link: https://www.disgenet.org/browser/0/1/0/C0342642
